microRNA set: progesterone metabolic process (GO:0042448)
Species: Homo sapiens
Database: miEAA, GO Annotations indirect mature

microRNAs (9):
- hsa-miR-155-5p
- hsa-miR-193b-3p
- hsa-miR-4786-3p
- hsa-miR-6079
- hsa-miR-671-5p
- hsa-miR-6828-5p
- hsa-miR-6858-3p
- hsa-miR-7160-3p
- hsa-miR-98-5p
